# Highly expressed in Red blood cell

Organism: Homo sapiens
Source: miEAA, Cellular miRNAome Highly expressed mature

microRNAs (6):
- hsa-let-7f-5p
- hsa-miR-451a
- hsa-miR-22-3p
- hsa-miR-16-5p
- hsa-miR-486-5p
- hsa-miR-92a-3p
